microRNA set: Valine, leucine and isoleucine biosynthesis
Species: Homo sapiens
Database: miEAA, KEGG mature

microRNAs (52):
hsa-let-7a-5p hsa-let-7b-5p hsa-miR-106a-3p hsa-miR-137-3p hsa-miR-140-3p hsa-miR-146a-3p hsa-miR-155-5p hsa-miR-21-5p hsa-miR-211-3p hsa-miR-2113 hsa-miR-25-3p hsa-miR-301a-5p hsa-miR-301b-5p hsa-miR-3129-3p hsa-miR-3152-3p hsa-miR-3190-3p hsa-miR-32-5p hsa-miR-363-3p hsa-miR-367-3p hsa-miR-3692-3p hsa-miR-3921 hsa-miR-4328 hsa-miR-4653-5p hsa-miR-4733-3p hsa-miR-4752
hsa-miR-4778-3p hsa-miR-484 hsa-miR-5010-3p hsa-miR-548ac hsa-miR-548ae-3p hsa-miR-548ah-3p hsa-miR-548aj-3p hsa-miR-548am-3p hsa-miR-548aq-3p hsa-miR-548bb-3p hsa-miR-548d-3p hsa-miR-548h-3p hsa-miR-548j-3p hsa-miR-548x-3p hsa-miR-548z hsa-miR-5583-5p hsa-miR-5589-3p hsa-miR-593-5p hsa-miR-6077 hsa-miR-615-3p hsa-miR-6753-5p hsa-miR-6833-5p hsa-miR-7-5p hsa-miR-7113-5p hsa-miR-769-5p
hsa-miR-92a-3p hsa-miR-92b-3p
